Gene list: TG(24:0/20:5(5Z,8Z,11Z,14Z,17Z)/22:4(7Z,10Z,13Z,16Z))
Species: Homo sapiens
Database: Harmonizome dataset HMDB Metabolites of Enzymes
Link: http://www.hmdb.ca/metabolites/HMDB47644
Set type: metabolite
Association: protein-metabolite associations by manual literature curation
Measurement: association by literature curation

Genes (34):
APOB, CEL, DGAT2, APOA5, CES1, PNLIPRP1, LPL, P4HB, CPT2, PNLIPRP2, APOA4, CETP, APOC3, LIPA, LIPF, LIPC, PLB1, CD36, LIPE, CPT1B, MOGAT2, DGAT1, MOGAT1, MGLL, PNPLA4,
APOE, LIPG, PNPLA3, MTTP, APOA1, MOGAT3, PNLIP, SLC27A1, CPT1A
